Organism: Drosophila melanogaster
Source: Alliance of Genome Resources curated wild-type expression

Genes expressed here (10):
- chn (charlatan): (third instar larval stage, immunohistochemistry) PMID:21762412
- en (engrailed): (third instar larval stage, in situ reporter) PMID:8166882
- eya (eyes absent): (third instar larval stage, immunohistochemistry) PMID:20580700
- hh (hedgehog): (wandering third instar larval stage, in situ reporter) PMID:1394430; (third instar larval stage, in situ reporter) PMID:8166882
- Hipk (Homeodomain interacting protein kinase): (wandering third instar larval stage, in situ reporter) PMID:24631217
- nmo (nemo): (third instar larval stage, in situ reporter) PMID:18757943
- noc (no ocelli): (third instar larval stage, RNA in situ) PMID:19949290
- so (sine oculis): (third instar larval stage, in situ reporter) PMID:20580700; (third instar larval stage, immunohistochemistry) PMID:20580700
- sog (short gastrulation): (third instar larval stage, RNA in situ) PMID:19949290
- toy (twin of eyeless): (third instar larval stage, immunohistochemistry) PMID:19484263

Structure: presumptive ocellus
Medial region of the eye disc that will develop into the ocelli.
Identifier: FBbt:00110844
Parent terms: is a anlage; part of eye disc
